PMC3564263-msb201265-s7.xls-Up-regulated genes-Cell Cycle
Homo sapiens, Enrichr library Rummagene signatures

Study: PMC3564263
Set type: gene sets mined from supplementary tables of open-access papers
Resource: https://rummagene.com/

Labelled up (73):
- ABL2 (ABL proto-oncogene 2, non-receptor tyrosine kinase)
- CALM1 (calmodulin 1)
- CALM3 (calmodulin 3)
- CCND3 (cyclin D3)
- CCNI (cyclin I)
- CCNO (cyclin O)
- CD2BP2 (CD2 cytoplasmic tail binding protein 2)
- CDC27 (cell division cycle 27)
- CDC37L1 (cell division cycle 37 like 1, HSP90 cochaperone)
- CDK5R2 (cyclin dependent kinase 5 regulatory subunit 2)
- CDK5RAP2 (CDK5 regulatory subunit associated protein 2)
- CDK9 (cyclin dependent kinase 9)
- CDKL4 (cyclin dependent kinase like 4)
- CENPC (centromere protein C)
- DCC (DCC netrin 1 receptor)
- DIS3L (DIS3 like exosome 3'-5' exoribonuclease)
- DR1 (down-regulator of transcription 1)
- DST (dystonin)
- EPHB3 (EPH receptor B3)
- ETV1 (ETS variant transcription factor 1)
- FBXO36 (F-box protein 36)
- FGF1 (fibroblast growth factor 1)
- FGF4 (fibroblast growth factor 4)
- FOXO1 (forkhead box O1)
- GADD45A (growth arrest and DNA damage inducible alpha)
- GADD45B (growth arrest and DNA damage inducible beta)
- GADD45G (growth arrest and DNA damage inducible gamma)
- HIRA (histone cell cycle regulator)
- HMGN3 (high mobility group nucleosomal binding domain 3)
- JAK2 (Janus kinase 2)
- KIFC1 (kinesin family member C1)
- MYBL1 (MYB proto-oncogene like 1)
- MYCN (MYCN proto-oncogene, bHLH transcription factor)
- MYH9 (myosin heavy chain 9)
- MYO10 (myosin X)
- NEO1 (neogenin 1)
- NR2C2 (nuclear receptor subfamily 2 group C member 2)
- NR2F2 (nuclear receptor subfamily 2 group F member 2)
- ORC1 (origin recognition complex subunit 1)
- PDCL (phosducin like)
- PHC2 (polyhomeotic homolog 2)
- PHF21A (PHD finger protein 21A)
- PPP3CB (protein phosphatase 3 catalytic subunit beta)
- PRKACA (protein kinase cAMP-activated catalytic subunit alpha)
- RAB19 (RAB19, member RAS oncogene family)
- RAB27A (RAB27A, member RAS oncogene family)
- RAB4A (RAB4A, member RAS oncogene family)
- RAF1 (Raf-1 proto-oncogene, serine/threonine kinase)
- RAPGEF5 (Rap guanine nucleotide exchange factor 5)
- RASGEF1B (RasGEF domain family member 1B)
- ROBO1 (roundabout guidance receptor 1)
- RYK (receptor like tyrosine kinase)
- SEPTIN6 (septin 6)
- SESN1 (sestrin 1)
- SESN2 (sestrin 2)
- SESN3 (sestrin 3)
- SFMBT1 (Scm like with four mbt domains 1)
- SKP2 (S-phase kinase associated protein 2)
- TERF2IP (TERF2 interacting protein)
- TESK2 (testis associated actin remodelling kinase 2)
- TFDP2 (transcription factor Dp-2)
- TMIGD1 (transmembrane and immunoglobulin domain containing 1)
- TOB2 (transducer of ERBB2, 2)
- TRIM25 (tripartite motif containing 25)
- TRIM44 (TRIM family member 44)
- TRIM75 (tripartite motif containing 75)
- TUBB2B (tubulin beta 2B class IIb)
- UBE2A (ubiquitin conjugating enzyme E2 A)
- UBE2T (ubiquitin conjugating enzyme E2 T)
- UBE2W (ubiquitin conjugating enzyme E2 W)
- UHRF1 (ubiquitin like with PHD and ring finger domains 1)
- ZFP36L1 (ZFP36 like 1 zinc finger CCCH-type)
- ZFP36L2 (ZFP36 like 2 zinc finger CCCH-type)
